monoamine transmembrane transporter activity
Xenopus laevis, Gene Ontology annotations

Enables the transfer of monoamines, organic compounds that contain one amino group that is connected to an aromatic ring by an ethylene group (-CH2-CH2-), from one side of a membrane to the other.

Identifier: GO:0008504
Parent terms: is a active transmembrane transporter activity
Child terms with annotated genes: dopamine:sodium symporter activity (1); serotonin:sodium:chloride symporter activity (2)
Aspect: molecular function
Evidence codes: IEA electronic annotation

Genes annotated directly (1):
- slc6a2.S (solute carrier family 6 member 2 S homeolog): enables, IEA

Further genes annotated to more specific terms (3):
slc6a4.L, slc6a3.S, slc6a4.S
